Phenotype: partially ventralized embryo
Species: Xenopus laevis
Database: Xenbase phenotype annotations
Description: A partially ventralized embryo.
Identifier: XPO:0133345

Genes whose perturbation gives this phenotype (8):
- bmp4.L (bone morphogenetic protein 4 L homeolog): mRNA injection PMID:35372345
- pnhd.L (pinhead L homeolog): mRNA injection PMID:32859582
- szl.L (sizzled L homeolog): morpholino injection PMID:38968117
- szl.S (sizzled S homeolog): morpholino injection PMID:38968117
- wnt16.L (Wnt family member 16 L homeolog): mRNA injection PMID:27147711
- wnt16.S (Wnt family member 16 S homeolog): mRNA injection PMID:27147711
- wnt8a.L (Wnt family member 8A L homeolog): DNA injection PMID:38968117
- wnt8a.S (Wnt family member 8A S homeolog): DNA injection PMID:38968117
